# LSM4

Organism: Homo sapiens
Source: miEAA, NPInter mature

microRNAs (21):
- hsa-miR-106a-3p
- hsa-miR-106b-3p
- hsa-miR-17-3p
- hsa-miR-188-3p
- hsa-miR-18a-3p
- hsa-miR-20a-3p
- hsa-miR-20b-3p
- hsa-miR-2276-3p
- hsa-miR-24-2-5p
- hsa-miR-3116
- hsa-miR-3158-3p
- hsa-miR-3186-3p
- hsa-miR-455-3p
- hsa-miR-495-3p
- hsa-miR-532-3p
- hsa-miR-544b
- hsa-miR-548c-3p
- hsa-miR-589-3p
- hsa-miR-769-3p
- hsa-miR-874-3p
- hsa-miR-93-3p
